Organism: Homo sapiens
Source: Enrichr library Rummagene transcription factors
Set type: gene sets mined from supplementary tables of open-access papers
Resource: https://rummagene.com/

Genes (1433):
ZC3H12B, UNCX, DLX1, B3GAT1, PALLD, ONECUT1, ARHGEF6, RARA, TRIM67, CAMK2D, IGFBP3, RPRM, DACT1, PPP1R13B, GNG12, TRIM8, DNAJC15, MECOM, MYT1, KCTD11, NRN1, CYRIA, PCDHB7, VSTM2L, TNFRSF19,
SALL1, CORO7, RTN2, CYBA, HIVEP3, PDE1A, FEZF2, ABTB3, ZNF385B, VSTM4, NTN1, LIPG, OLFM3, PHLDB2, LIMCH1, DMTN, PPP1R18, GALNT18, NCKAP5, DLX5, LGALS3BP, TMEM59L, THSD4, SEMA3C, SLC44A3,
TOX2, SPPL2B, ITGA4, EPS8, SLITRK6, LPAR4, NEFM, CLCN4, PNMA8B, KCNH2, SPATS2L, TCIM, NEUROD4, KIF26A, GABRB3, RAB27B, ZNF490, CADM3, ZNF697, APC2, CRABP2, MINAR1, ELAVL4, FAM181B, CACNA2D2,
GULP1, MOXD1, OLIG2, TUBB2A, NALF1, KIF5C, LRIG3, ERBB4, CDK5R2, DIO3, AJUBA, HEG1, GPC6, PABPC3, CA8, MAFB, SMIM17, CCDC3, NR2E1, KCNF1, SLC2A10, SLITRK1, ORAI1, BUB1B-PAK6, ISL1,
SAMD10, PDGFRB, L1CAM, SHISA7, FZD5, MYO18A, SYN2, COL4A5, NPEPL1, LACTB2, STX1B, NDRG2, BICRAL, CCND1, NEURL1B, SOCS2, PLEKHA5, CORO2B, EPDR1, CFC1B, POU3F4, HID1, BOK, INA, RCN1,
C1QTNF3, GSTM2, AKR1C4, ENOX2, GALP, HSF4, SPON1, TMEM64, RHBDL3, SYT14, HEY1, HTRA1, DIP2C, NTRK3, QKI, H2AC8, SV2C, AKR1C3, SMOC1, NFIA, STOML1, KLHL25, TFR2, IFITM1, PDE5A,
FILIP1L, ZBTB7C, IFIT1B, TAGLN3, MAMLD1, TUBB2B, UCP3, GAD2, CAMKV, ECEL1, GRIK3, CELF4, GAD1, FAM89B, LIMA1, PPP1R3C, AHNAK, UNC5C, CHRNA4, AGAP3, RHOBTB2, TMSB10, ONECUT2, MYO10, HSPB1,
CSRNP3, RRAS, GRIA1, STON1-GTF2A1L, RFTN1, NFASC, WSB2, SPTBN4, PTX3, USP45, SLC1A6, PAK3, RFX2, SKAP2, FSTL4, FZD2, CPS1, PTPRE, AVIL, SNAI1, ZNF708, AMOT, TMEM108, ATP9A, COMMD3,
SEMA6C, TCEAL9, VEGFC, SNAP25, CALB2, YPEL2, AKAP7, CALCOCO2, NTS, NUTM2A, SYT5, PLCL2, SEMA6B, ARL4C, GLRA3, DACT3, SLC2A1, ZDHHC22, SH3BP5, MYCLP1, RUNX1T1, PALS1, COL4A6, SAMD5, LRP4,
TSPAN7, GPM6A, RNF112, CLU, SDK1, SH3BGRL2, LRRC55, ADCY5, MARCHF6, SIPA1L2, AK4, DPF1, KCNJ13, JAKMIP1, TNRC6C, VGF, PPP2R5B, CXADR, ZFYVE28, DLG4, CHD5, SALL2, ABRAXAS1, NPAS1, SLC2A3,
FAM47E-STBD1, SLC17A7, KCNG1, BEST3, FMNL1, BMF, COL11A2, CAMSAP3, GADD45A, FRY, SEL1L3, SHISA6, MYO3A, PDE3A, UTRN, SLC4A4, SOX21, SCN2A, ZFP36L1, SNTG1, KCNA4, USP51, VEGFA, IQSEC2, RTN4RL2,
DSG2, PRSS35, LUZP2, TMEM47, FHAD1, SLC8A1, CC2D2A, SERINC5, PCDHGA4, CITED2, KLHL13, CPEB4, VSX1, PDE4D, SCGN, SLC2A13, SHROOM3, GFRA1, MYCL, DAPK2, SORBS3, ARHGAP23, AHNAK2, SCUBE3, LIX1L,
SLC2A12, TMEM169, SP8, RTP1, DLL3, RIC3, SLC6A1, PLCE1, ARHGAP33, NPTX2, ELAVL3, ZBBX, TMEM130, NYAP1, CDH22, SYT3, LEF1, LDLRAD4, AXL, OCIAD2, GATM, ARHGAP18, AHCYL2, PCDHGA10, CEND1,
GPRIN1, TGFB1, ANK2, PFKFB3, GSE1, LRP3, PDLIM4, CARMIL3, ARRDC4, DMRTA2, PCDHB13, STON1, STARD4, LOXL2, SS18L1, ZIC3, NHLH2, BTBD8, KCNA2, MOV10, KCTD13, PTPRH, PRELID2, DIMT1, AFF3,
UBXN10, CNTN6, HCN3, TAS2R3, NTRK1, CTNNA2, GALNT9, NHS, YAP1, TMEM132E, TERF2IP, ZNF185, ZNF716, FKBP11, SLC68A1, DDC, FKBP10, LIX1, MUSTN1, CHST1, PRDM8, FCHSD1, NEBL, WDR47, HECTD4,
NSG1, ST8SIA5, DDAH1, GRIK2, ARPP21, SMIM18, RND3, PCDHB10, TXNIP, MDFIC, GJA1, CDH20, NR1D2, VAX2, NREP, NHLH1, BTBD6, CFAP100, ASIC4, GAP43, TMEM176B, FHDC1, FRAT1, STMN1, WIPF3,
TCF12, TET3, SLC22A23, MYT1L, DOP1A, TGFBR2, YES1, FAM222A, TSHZ1, CNGB1, PDE4A, PLAAT3, LRRC1, ZFHX2, JUN, CERS6, SOX3, VCAN, ITPKB, CNTN2, FEZF1, SLC4A8, ALCAM, TMEM221, NUDT12,
PFKP, EFEMP2, SDC2, UNC79, CRYBG3, CHRNA1, AMMECR1, MCAM, ABCG1, REEP1, PLPPR4, TSPOAP1, ARHGAP42, MEGF10, PLS3, ZBTB16, PSTPIP2, ITGA5, CLIC6, RBPMS, TPD52L1, ID1, DNMBP, LBH, NR2F2,
TBR1, COL11A1, ENPP1, CCDC160, GDPD5, ASXL3, REEP6, NPM2, IGFBP5, AK4P3, THRA, BICDL1, LRP8, RNF152, RAB11FIP4, KLHL14, ST8SIA3, TSPAN2, DRC4, ADA, POMC, EPHX2, FBLIM1, TSPAN18, FLNA,
MANSC1, ENO2, RD3, OTX1, OAF, BLCAP, MID1, P4HA2, HPX, STAT4, ACAP3, PTPRJ, GABRA5, ADAMTS1, MNDA, PLEKHA7, CPNE7, NUAK2, PTPRN, MBNL2, CPNE5, OLFML3, DOC2B, RGS2, PCSK2,
PRDX6, NPAS3, NEDD4L, PCDHB8, FKBP14, HS3ST4, CRYL1, FAM13C, C1QL1, GNPDA1, OPCML, ELMO1, DPYSL4, ZNRF1, INSM2, DLGAP3, CSRNP2, EVC, TMEM198, TUBB4A, FAM135A, PPP2R2B, ZBTB20, CACNG8, SRCIN1,
HRC, FZD8, GLRX, PRR5L, PPP1R14A, MAGT1, DRC2, KCND1, FAM117A, NR3C1, WWC2, PACSIN3, LHPP, MUC1, HYKK, ANKLE1, ATP8A1, TRH, IGF2, TAPBP, AMER3, TXNDC5, DNM3, GRIA2, LHX5,
SLIT1, SEC14L5, NUTM2E, NME4, SLC1A2, COL9A2, SHANK1, ADAM11, MEIS2, RGS16, TEAD3, ZFP36, STAR, TNS1, QRICH2, KCNB1, FXYD7, MPPED2, STK17B, BAIAP3, UNC80, SCN3A, DLL1, AMBN, IQCN,
ZNF521, CDC25B, PIR, NXPH4, TMEM151B, PCDHGA12, DUSP1, FGFRL1, CPT1A, HOOK1, ARRB1, ROBO1, PCDHGC4, CTIF, HOMER2, EFNA5, SLITRK3, FBXO41, NKAIN2, STARD13, PLEKHG3, RASGRF1, LMO1, PARM1, FRS2,
APLP1, PTPN5, ATP10D, GLI3, PODXL, CELF6, DISP3, DRD4, SDK2, TH, ACSL1, CALY, TRIM52, PAPLN, NSUN7, CACNA1C, FAM229A, SYT13, AMIGO2, HSD17B14, DCHS1, UBE2QL1, PCSK1, LRRC7, PPFIA2,
CXXC5, EYA4, TMEM86A, KIRREL1, ADAM9, GREB1, STMN4, MSI2, CFAP263, CTF1, IQGAP2, GPD2, SLC29A2, MCF2L, PDZD7, ZIC5, CORO1A, LYPD1, SLC6A15, MAP1A, EFEMP1, LHX1, ADAP1, PLK3, TRERF1,
MAPRE3, PCDH18, DPYSL3, IKZF2, SPICE1, NFATC4, PROSER2, PLP1, EPHA5, IMPDH2, IFIT1, HPCAL4, RIOX2, GCK, PTPRQ, ZNF536, ESRRG, PYGL, PARD3B, WIPI1, NIPA1, SESN3, NALCN, MMACHC, FGFBP3,
CTSH, ITGA2, ZNF595, ZNF728, ADAMTS3, DCX, FAM107A, ENOX1, RGS20, FBXL16, CPEB2, PALM3, TAC1, MYRF, OS9, GRID2, PCBP4, IRX1, EBF3, CD99, IQSEC3, CD82, ELOVL6, NCOA7, CHODL,
GSX1, NYAP2, GREM2, ANXA6, RALYL, GNB3, ARL4A, RILPL2, BTG2, SNX3, FAT4, CACNA1A, NEUROD1, TKTL1, DNPH1, DBNDD1, FLNB, TTBK1, PCDHB9, DOCK4, DNAI3, SMAD9, KCTD12, FAXC, ANKRD46,
MPP2, PLXNA4, CCDC28B, REM2, KCNJ11, FAM110B, CNTNAP5, GPR173, LMBR1L, FAM47E, CDC42EP2, PRADC1, DUSP10, BRSK1, PYHIN1, CDCA7L, CHRNB4, LRP2, SGK1, TOM1L1, TOX, TMEM63A, MAP7D2, TRIM36, ACP6,
VSTM2A, ZBTB46, BOC, IRGQ, CMIP, DOK3, MAP3K8, BARHL2, HMGA2, CADM2, ANKRD55, ATP1A3, WLS, CELSR3, MTCL3, DRP2, CD200, LHX8, KCNK3, FKBP9, CDKN2D, CALD1, PCSK1N, AK5, ITGB5,
CRYBG2, IFITM3, RUFY3, DGKA, GDF11, MATN3, CHST8, RAB11FIP1, MRC2, TMTC2, CLASP2, CCND3, ARAP3, VASN, RASGRP1, LHFPL4, PMEL, WNT2B, DUSP6, LGI2, ARHGEF4, TP53INP2, BCL11B, CMPK2, LTBP1,
RAB3A, TLCD3B, GRM5, TENM3, PREX1, LITAF, SAMD14, S1PR1, FOSL2, CERKL, ADAMTS6, C1QTNF4, IGSF11, DISP2, CEP170B, CREG2, PCDH1, CRB1, MC1R, SMAD3, DNMT3B, DPH6, IFITM2, CSRNP1, MFAP3L,
SNCB, TRIM9, FOS, CFAP251, SLC32A1, ASPHD1, MMRN1, EOMES, B3GNT2, EGF, SLC17A6, TRIM46, STMN2, MERTK, AOC2, SULF1, PLPPR5, TSPYL2, SERPINH1, GLRA2, B4GALT6, SPP1, DGKI, PRKG1, NECAP1,
CHGA, EPHA7, ABAT, KSR2, FHOD1, RAB13, TMC8, NR1D1, NEFL, SST, TMEM132B, LRP1B, ELL2, ATF3, GAB2, WNT7A, TMTC1, MAP3K9, BHLHE22, MTUS2, TMEM145, SLC6A8, PCP4L1, EPHB4, NCAM1,
EMP1, FGFR2, DNAH1, NUDT4, DNAI4, HMGCS1, TBC1D1, PACRG, CYGB, PTPN14, SLCO5A1, H2AC4, PAX6, SESTD1, RFX4, LAMP5, GSTM4, PRKCZ, AGAP2, BACH2, KCNH8, GRM2, C5AR1, ANXA2, ETV1,
ZNF726, ERC2, ELAPOR1, RAI2, RBM20, SEMA3A, STK3, PROX1, ACTL6B, FOXJ1, ATP6V0E2, NID1, WDR44, FAM241B, NAIP, CAST, PRMT8, SCG2, ABCB9, VXN, PPP2R2C, PEG10, MAB21L1, GRAMD1C, EMP3,
CACNA1G, TRIM25, LHX9, FBLL1, CDK5R1, POU6F2, NMNAT2, RREB1, RUNDC3A, RSKR, LRRN3, SFRP1, E2F2, CHRDL1, TSHZ3, PLCL1, CNN3, SAT1, SRD5A1, SELENOV, SRRM4, GAREM2, SIK1, AKR1C2, MAPKAPK3,
MPP1, ADSS1, CHRNA3, NRSN1, BTG3, SIX3, FRMD6, NKAIN4, CTNNA3, NHERF1, CA14, FAM162A, PDIA5, ZBTB8B, CAMK2A, LMCD1, RASGEF1B, SDC4, ABCC4, PCDH10, EMX2, SLC10A4, NDST4, GPR153, SLC7A11,
BCAM, SFRP2, MAST1, COL6A1, SPOCK3, TMEM255A, RBMS1, ORAI3, CHGB, KCNJ8, DTX1, CCN1, GPR85, CYBRD1, TUBB3, SP9, PAFAH1B3, PDZD2, BSN, RPS6KA2, TMEM63C, LAMB2, HMGN3, GDAP1L1, NRXN3,
PRICKLE1, LUM, PCDH9, NET1, CDK6, LRIG1, PSD2, CKMT1A, NCAN, CACNA1E, SFXN3, GLRB, EPHB1, CABLES1, BACE2, HGFAC, ZC3HAV1, SLC67A2, TMEM176A, ERF, PCDHA9, TMEM179, GFRA2, GPC3, SLC1A3,
KIF5A, FOXO6, TTC13, LZTS1, KIF16B, ST18, FRMD4A, AKR1C1, RPL39L, ARX, CHRNB2, SLC25A29, COL12A1, NUTM2D, ANO5, SCML4, RCCD1, SCRT2, NOL4, PLEKHA2, AKAP14, SEZ6, FAIM2, SH3KBP1, PLEKHA4,
PCDHGA7, CYSTM1, NUTM2F, ZFTA, CRIM1, ATP6V1B1, DIAPH2, FUCA2, CERS1, ATP2B3, DGKB, PDZD4, MMP17, MLLT11, STXBP3, MACIR, INSM1, RAI14, H2BC5, BCL6, BLVRB, EHBP1L1, COL5A2, EPHA3, TMEM131L,
OPRL1, TFAP2C, CPNE2, TMEM74B, PDLIM5, CKB, BRSK2, KIF3A, KLC1, KLF6, MYL9, ROBO3, FAM221A, EML6, NUTM2B, SEMA3F, SRRM3, CMSS1, MB21D2, DLX2, CCDC69, CDKN1C, RAP1GAP, CNIH2, KIF1A,
GOLGA7B, OGDHL, GPR162, RUSC1, ACOT9, MAPK8IP1, ABCC8, UGT8, SEMA3D, CCDC102A, PKDCC, RIPK2, ST6GALNAC5, LDLRAP1, SLIT2, SGMS1, PHACTR1, MYO5A, SLC9A9, ZMIZ1, RAB3B, ABHD15, ZNF90, STX1A, ITIH4,
CLIC1, POU3F1, ALK, TIAM2, DCLK1, CCSER1, DOK4, SPATA7, SMCO4, RPP25, ZNF732, FOXP2, TAGLN2, FBXL13, RND1, CFC1, SALL4, MEF2C, GABRG3, SVOP, PDZRN3, SCAMP5, ATAT1, BAG3, HES6,
GM2A, GABRG2, ACTR3B, SPARC, NOG, KALRN, SULT1C4, PLEKHA6, THBS3, SNX7, DNAJC6, FCHO1, DPPA4, DENND5B, TMEM67, PTPRO, ANXA2P2, CSRP1, HRH3, PCYT1B, WWTR1, RIMS4, VIM, FSTL1, NEUROG2,
SPINT2, SERPINF1, RBP1, NRP1, DOCK3, CDH8, ADAMTS15, CKMT1B, CACNB3, PHC2, RAB3D, HEBP1, RGS8, TRPC4, MEF2D, MAF, EPHX1, SEZ6L2, GAB4, LYST, ANK1, PRCP, PLOD1, CLYBL, FILIP1,
FAM114A1, MAN1C1, CRABP1, MCF2, MPZ, POU2F2, SMPD3, PTPN18, ENO4, SERTAD4, TCP10L, PPP1R15A, DAAM2, DOP1B, NUTM2G, MAPK4, KLF7, CLVS2, FBXL15, KCNMB2, NECAB2, UNC93B1, MICAL1, SHISA2, SYT16,
TPD52, CRYZ, HIP1R, STMN3, PRKCG, RAPGEF5, OSGIN2, TSPAN12, MYOF, CXCR4, ELOVL4, OTX2, ACACB, SSH2, UCKL1, HHIP, GSTK1, PCGF5, GNG2, CSGALNACT1, IRS1, DLX6, PABPC1, ZNF117, PCDHB16,
CACNG4, ZFHX3, ASCL1, TSPAN13, MFSD6, DUSP26, BAG2, WASF3, TPM1, SLC45A1, SYNGR3, FAM171B, YPEL4, SIAH3, OSBPL3, MARCHF1, BEX3, NEUROG1, ADAMTSL4, SYNM, NEDD9, EPHA10, IRAG1, RDH10, PKD1,
BCL11A, HERC3, YPEL3, REEP2, AKAP6, ID3, OPTN, MARCHF4, STK32A, SLC66A3, LAMB1, MAP7D3, CHST15, KIRREL3, PAM, SULF2, PCDHGB8P, NELL1, COL25A1, SDC3, SH3PXD2A, SLC22A15, ZSWIM5, JPH4, JAG2,
BMP5, LRP10, PDE1C, HELT, ZNF718, TSC22D3, EZR, JUNB, ST6GAL1, PAPPA2, TRHDE, LRFN5, NNAT, ZBTB7B, SOX4, RAB6B, EFHD1, CAMK2N2, DUSP8, B4GALNT1, UST, PLTP, PPP1R3B, ARHGAP9, CSF1,
ARHGAP31, FLRT3, RAP1GAP2, ARID5B, IL1RAP, CACNB2, ZFHX4, EFNA4, RAB3C, WNT5A, USP53, SYTL2, GRIK5, EEF1A2, WIPF1, FGF13, DLL4, TGFB2, ISLR2, NDRG4, ST7, GALM, SORBS1, SIX5, DSP,
MYO1B, PTPRZ1, MYLK, ATOH8, WWP1, RHOC, ZNF503, NOTCH3, SMAD6, GEM, PNCK, DPP10, NYNRIN, THY1, ETFB, TACC2, PSD, VCAM1, PLCD3, DRD2, TMEM51, ARMC3, MBP, CLVS1, CRISPLD1,
AFF1, LMOD1, CMKLR2, KIFC3, MACROD2, PLXNA2, CNGA3, SNAP91, HPGD, HES5, DNAAF3, PAK6, CNTN1, WDR86, SETBP1, CATSPERG, GALNT14, KCNMA1, SULT1C3, PCDH17, PLOD2, CGN, KLF15, PDPN, DHX32,
REST, HCN4, FGD4, LINGO1, PRDM16, SLC2A14, TCF7L1, EBF2, TRANK1, ST8SIA1, RIMS2, CELF3, CCNA1, FANK1, RSPO3, CRIP2, ITGAV, TRMT9B, PHLDB3, MYO1E, CCNC, NRXN2, BMP6, KCNH1, SRC,
CDH11, PRKAG2, DST, WWC1, CDK3, CNN1, PDE2A, ANKRD13D

Set: PMC10111863-supp Gad.350269.122 Supplemental Paun350269 FileS3.xlsx-A ASCL1-regulated DGE-geneID ASCL1
Study: PMC10111863
